microRNA set: TMPRSS11A
Species: Homo sapiens
Database: miEAA, miRTarBase mature

microRNAs (2):
- hsa-miR-148b-3p
- hsa-miR-181a-5p
